DisGeNET Gene-Disease Associations
Organism: Homo sapiens
Source: Harmonizome
Gene-disease associations sourced from curated repositories, GWAS catalogues, animal models and the scientific literature

AKT1, BRAF (Sialadenoma Papilliferum)
CDA, CDAN1, EPO, INTS1, WNT1 (Transfusion Dependent Anaemia)
HSD17B4, PIPOX (Peroxisomal Dysfunction)
TSHR (Autonomous Thyroid Function)
TNFRSF1B (Heart Valve Stenosis)
APOA1, CETP, JPH3, LPA (Familial Hyperalphalipoproteinemia)
ALK, KIF5B (Subglottic Hemangioma)
G6PD (Drug-Induced Hemolytic Anemia)
GH1, MBP, SERPINB3, SERPINB4 (Chromosome 18, Trisomy 18Q)
BRAF, MAP2K7 (Gallbladder Melanoma)
MYD88 (Igm Gammopathy)
MYD88, SLC14A1 (Cold Hemagglutinin Disease)
POMC (Snake Phobia)
IL10 (Necrotic Melanoma)
FHL3, HHEX (Lymphohistiocytosis)
PHEX, VDR (Nutritional Rickets)
ACR (Mental Status Changes)
ACE (Hypoxic Respiratory Failure)
COL11A2, COL2A1 (Megaepiphyseal Dwarfism)
TSHR (Congenital Hyperthyroidism)
APC, KRAS, TP53 (Gallbladder Adenoma)
AQP4, MOG, VPS37A (Idiopathic Transverse Myelitis)
ADA, ALAS2, FANCB, FECH, HFE, RARS1 (Secondary Acquired Sideroblastic Anemia)
HDAC5 (Reactive Depression)
MATN1, MYO1H (Mandibular Retrognathism)
LTF (Vaginal Yeast Infections)
APOB, RHO (Scotopic Sensitivity)
TGFBI (Salzmann Nodular Dystrophy)
EPO (Sarcoma, Jensen)
DSG1, DSP (Multiple Allergies)
